Organism: Candida dubliniensis CD36
Source: Gene Ontology annotations
Aspect: cellular component
Evidence codes: IEA electronic annotation

Genes annotated directly (3):
- CD36_82240 (uncharacterized protein): located in, IEA
- HOG1 (mitogen-activated protein kinase): located in, IEA
- HSP60 (chaperone ATPase): located in, IEA

GO term: mitochondrial intermembrane space
The region between the inner and outer lipid bilayers of the mitochondrial envelope.
Identifier: GO:0005758
Synonyms: mitochondrial envelope lumen
Parent terms: is a organelle envelope lumen; part of mitochondrial envelope
